regulation of animal organ formation
Canis lupus familiaris, Gene Ontology annotations

Any process that modulates the rate, frequency or extent of animal organ formation. Organ formation is the process pertaining to the initial formation of an organ from unspecified parts. The process begins with the specific processes that contribute to the appearance of the discrete structure, such as inductive events, and ends when the structural rudiment of the organ is recognizable, such as a condensation of mesenchymal cells into the organ rudiment.

Identifier: GO:0003156
Parent terms: is a regulation of animal organ morphogenesis
Regulates: regulates animal organ formation
Child terms with annotated genes: organ induction (3)
Aspect: biological process
Evidence codes: IEA electronic annotation

Genes annotated directly (1):
- CITED2 (Cbp/p300 interacting transactivator with Glu/Asp rich carboxy-terminal domain 2): involved in, IEA

Further genes annotated to more specific terms (3):
BMP4, GATA5, MESP1
